Gene list: PMC7772531-mmc1.xlsx-DOWN ACBRI371 CPT-Neuroactive Ligand-Receptor Interaction
Species: Homo sapiens
Database: Enrichr library Rummagene signatures
Study: PMC7772531
Set type: gene sets mined from supplementary tables of open-access papers
Resource: https://rummagene.com/

Labelled down (30):
ADCYAP1R1, APLNR, C5AR1, FPR2, FPR3, GABRA1, GABRA2, GABRA4, GABRB1, GABRB2, GABRB3, GABRD, GABRE, GABRG1, GABRG2, GRIA1, GRIA2, GRIA3, GRIA4, GRIK1, GRIN1, GRIN2A, GRIN2B, GRM3, GRM5,
GRM7, P2RY2, PRLR, TACR1, VIPR1
